Organism: Arabidopsis thaliana
Source: Plant Cistrome DAP-seq (O'Malley et al. 2016)
Assay: DAP-seq on native, methylated leaf genomic DNA
Peaks: 2213
Target rule: peak summit from 1,000 bp upstream to 200 bp downstream of the gene start

Genes with a peak near their start (897):
AT5G65920, TET13, ESP, AT2G35410, AT4G39830, HO4, AT3G50860, AT5G67340, AT5G24040, AT2G01023, AT3G17150, AT1G63820, AT1G23330, AT3G43240, AT5G39020, AT1G06923, AT5G63900, MVD1, PPX2, AT2G20830, AT5G44920, AT4G04480, AT1G04501, AT3G15518, AT5G24080,
AT5G51800, MYB10, AT3G16565, UMAMIT44, AT1G04330, AT1G17640, AT1G33590, SEP1, RLP5, AT5G20060, HB26, CXE13, AT1G30730, AT1G52050, AGP16, AT5G66490, VPS26A, AT5G51180, AT3G13335, SERK5, AT5G03370, AT3G19010, AT3G03845, AT5G51340, AT1G02610,
DIN2, AT3G52170, Cand6, AT5G63500, AT3G14740, AT1G65500, AT3G42550, AT4G24300, LOG5, AT5G06370, AT4G01860, AT5G01130, HVA22J, AGP6, AT5G51590, AT3G14140, AT4G28170, AT2G47690, AT1G76600, AT2G43690, AT5G01670, AT1G11370, CYP78A8, RHS19, SZF1,
AT1G27695, AT5G13950, AT3G22060, AT1G09410, CYP81D3, AT4G00810, AT4G09840, AT1G21520, AT3G45440, MUR4, AT1G15530, ABCB11, AT5G63490, AT1G17010, AT5G42420, AT3G03828, WOX14, AT1G51850, AT1G36622, LCR61, OVA5, AT5G03390, AT1G30700, UBP1B, AT5G36930,
AT3G01961, AT4G39630, AT4G28162, HB17, AT5G38900, AT2G01560, AT4G20100, AT2G33940, SETH2, bZIP2, ATR2, AT5G19350, AT3G52520, AT4G13550, AT4G18670, AT3G53170, PER4, ATHAL3B, AT5G16380, RPL24A, AT4G24160, VCL1, AT2G39980, GLR3.3, AT1G35340,
AT5G55100, BSL1, RS31, AT1G10900, AT1G51860, AT5G48730, PUB12, AT5G42830, AT4G16710, RAD51, AT5G05060, AT3G54740, AT4G39952, CES101, AT1G11925, AT2G33350, UBP11, AT1G65850, AT4G18596, PUB25, VTC5, AT4G00200, XT2, AT3G17225, AT3G42970,
IQD18, PUM13, AT3G12410, AT2G14878, AT5G38905, AGL66, AT1G51805, VSR6, AT1G34570, AT5G39770, AGP11, AT5G60530, AT5G44575, GCS1, AT5G57230, AT1G65486, AT1G18382, AT5G40595, ERF9, AT5G55132, AT5G59450, AT2G43620, AT1G07170, AT1G80450, AT5G25050,
AT4G33910, AT1G66780, AT3G45690, AT4G02250, AT3G28580, FRK1, TBP1, AT3G55790, AT5G57570, AT3G46110, AT3G17410, AT3G17140, AT4G09850, EXO70F1, PGR5-LIKE A, UGT76C2, MIR870, AT4G34180, AT4G22840, AT4G16530, AT5G23520, AT1G26773, AT1G35537, AT2G45406, AT5G13590,
AT2G44220, AT1G15830, GSTF7, AUG1, CERK1, AT1G76780, LDOX, AT2G16530, GSA2, AT3G48205, CK1, AT1G09195, AT4G11000, LAC10, AT4G11930, TOM3, AT5G11250, AT2G33930, AT1G23840, AT1G22810, AT1G49800, AT2G41640, AT1G04500, LCV2, AT5G27238,
AT1G12380, MAP1B, AT2G03821, AT3G27150, ANN5, PIRL1, AT5G12340, AT1G60783, AT1G21928, LOV1, AT4G23860, AT1G49030, AT1G13680, HRS1, AT1G03370, CRK23, AT4G33830, SLY2, ABCB24, AT2G45620, HAE, THO7, AT1G10745, AT3G49370, SPHK2,
PCN, HAT3, AT5G18210, GSA1, AT3G10720, AT5G40680, SCRL9, AT1G47400, AT1G04420, UCC2, AT5G22920, RABA1e, AT4G11521, RIN4, ROPGEF6, AT1G47800, AT5G64541, AT1G59910, HMGB4, UBC33, AT4G01960, AT1G07485, AT5G53110, AT1G10180, ROPGEF4,
AT1G15825, AT5G51400, AT5G67020, AT3G02790, AT1G26771, CLV1, AT4G08691, WAKL4, PEN3, AT5G67010, AT1G28250, AT1G78190, EMB2744, AT2G31345, AT1G67635, AT1G17850, AT2G36410, CRK10, AT5G10695, AT4G28706, AT3G10250, GGPS4, MEK1, EMB2757, VAMP725,
GRP19, AT2G38550, AT5G40590, AT1G68110, AT2G24735, ATSYTF, ANX1, AT5G59540, RALFL21, LCR21, AT2G32340, EXLA3, MKS1, ABCB17, CYP705A20, AT5G48605, VSR5, PROPEP3, RKD3, OPT9, AT5G12300, CPK31, AT1G65845, PRA1.G2, AT1G17150,
AT1G77655, AT2G06025, pEARLI4, LHCB6, RRTF1, WAKL5, AT3G48209, IWS1, CYCB2;4, TAF4B, TCP20, AT1G30720, AT5G41170, AT4G03460, AT1G05575, WRKY33, AT1G69050, AT1G72060, AT1G54355, AT1G06840, AT3G15357, AT1G71740, AT4G14370, cPT1, RTL1,
GRP14, AT5G37480, AT3G29000, SAUR21, AT1G23710, SAG24, CNGC17, AT3G22430, EMB2766, AT1G47790, AT4G32105, LCR24, AT5G40690, MRPL11, ROPGEF1, AT2G23321, AT1G76450, IAA30, FRS4, MLO12, AT1G26380, AT1G12760, CRK6, AT3G62988, AT3G22030,
AT4G27640, ATSAC1B, GRP2, AT5G52800, AT1G52900, AT5G49555, AT3G62840, AT1G67270, AT1G15540, AT1G36970, AT4G14450, CRCK3, AT5G54720, AT5G10690, CNGC8, CRK5, AT5G55131, CYP71B7, AGC2-1, AT5G51730, SNOR37-2, AT5G13600, NTMC2T4, PSF1, AT4G19220,
OSB3, AT2G04500, AT3G55780, TBL30, AT2G31810, CRL2, AT1G07473, AT1G68220, AT3G11640, FQR1, AT3G13500, LCR43, AT2G15780, AT1G54700, AT2G43630, DAR3, AT5G53030, AT5G66480, GS2, AT3G12950, HLECRK, TBL15, LYM2, AT5G60310, HAP6,
AT1G74780, AT1G53710, IRX1, AT3G30390, AT3G47110, AT2G36440, AT2G43890, RRS1, AT5G37485, TRX2, AT2G24693, AT1G74750, CARA, AT3G18450, GAMMA CAL1, TSD2, SUVH4, DREB2C, CHX9, AT4G39820, CYP81D7, CAD1, AT3G55470, TOM22-I, AT5G66390,
AT5G64120, BG1, LUL3, AT5G01712, PR4, AT5G55350, AT1G15885, AT3G57480, AT1G26690, SD2-5, Pol{lambda}, AT3G02840, AT3G26910, AT1G51823, AT5G38990, AT2G39530, AT1G59570, AT1G07160, UPS1, AT5G56960, AT3G54520, NPR4, NodGS, AT1G48970, GA2OX4,
NIP4;2, AAC2, AT3G57700, AT1G69000, NiaP, AT3G16940, AT4G16840, AT3G59695, AT1G51370, AT1G55450, AT1G05085, emb2746, GAMMA-H2AX, AT1G13550, PES2, AT3G10430, AT2G39390, MTM2, AT5G39430, AT5G36925, AT3G01142, AT4G02410, WRKY47, AT3G60540, CYP82C3,
AT5G42330, BAK1, AT3G04220, AT1G02360, SPL1, LEA14, ORP3C, LUT2, AT1G23830, AT1G30660, AT3G48420, ASG7, AT1G74790, AT1G67930, PHS1, AT1G71730, AT5G64540, AT4G28703, AT3G20160, UVR8, NIP3;1, AT1G52200, AT5G25930, AT4G33620, ASB1,
AT2G35390, AT1G77290, PAP14, OFP4, LPA1, CNBT1, AT4G16141, AT2G27320, SDH2-3, WRKY8, AT4G08850, HAC4, AT1G74360, PBL1, AT1G01100, AT4G24290, AT4G20080, AT1G51820, FLS4, NRPB12, PPI2, EMB3123, TPR10, SNAP33, AT5G21090,
BAM7, AT5G65495, AT5G54370, AT5G49990, PMP22, AT1G48640, AT1G07175, GH9B17, AT3G17770, GH9B10, AT1G53350, AT2G34930, AT3G55677, AT1G67620, AT5G03380, AT1G29357, sks8, NSL1, AT1G26270, AT5G06990, RBOHD, HEMA2, iPGAM2, RLP2, AT5G24610,
AZG1, AT5G14700, AT5G62260, ACLA-1, RTFL4, AT1G51645, CCX4, AT3G07200, AT1G73740, AT4G33760, AT5G25440, AT1G71691, RLP52, AT1G30780, XTH2, AT5G22270, AT2G05140, RBL6, AT4G05018, MYB2, AT1G11050, APTX, LCR12, PSD1, AT4G30640,
AT1G59865, AT2G40113, AT1G49020, AT5G41100, AT1G13485, AT1G70420, AT3G57280, AT5MAT, SCE1, AT3G51360, AT3G04700, CNGC3, NAC044, PP2C5, PHB7, PSAD-2, RPA70D, RPK1, LBD26, AT1G34320, AT4G24050, ENP, DABB1, AT3G62080, LYK5,
PROT2, AT5G54860, AT5G28310, CEF, AT1G65690, AT3G29785, HAOX1, AT2G04740, GOS11, AT1G06135, AT3G57460, AT5G13890, AT3G13594, ZPR1, AT2G23450, AT5G59410, PEN2, CYP96A13, AT1G53163, emb1513, AT3G47830, AT4G20000, AT3G47550, AT3G23160, AT4G27657,
AT5G67411, SPL12, AT1G05700, AT5G41920, SOFL1, AT5G25820, AT4G11790, AT5G10310, AT3G17850, AT4G22030, AT4G16195, AT1G74770, AT1G17147, GATA16, AT1G74870, AT1G11200, AT1G19380, SK32, GPCR, AT1G08210, EXO70C2, AT4G27852, SWP, AT2G33780, AT3G01513,
HAT14, U49.1, AT1G75163, AT5G10890, AT5G11970, AT2G18420, IPP2, CRK14, AT4G03965, PSK6, AT5G55060, AT1G33610, AT5G51300, MTP11, AT1G03030, AT1G74448, LECRKA4.1, AT5G43211, EXO70E2, AT1G20380, AT5G06660, AT2G42060, AT5G44090, POLA2, AT1G55700,
AT5G63168, XTH12, AT5G29210, AT5G37490, NAK, AT4G29260, FBW2, AT5G65490, SMP1, NDL2, WRKY41, AT2G46535, AT4G10220, AT3G55050, GSTU10, AT1G26470, AT3G54910, AT4G15053, AT1G13609, AT1G19240, PSY1R, AT2G26380, AT5G38270, AT5G55610, AT2G40995,
AT1G56460, AT5G21950, AT5G65166, AT5G23510, AT3G01830, AT1G55460, AT4G22530, AT2G29790, MMD1, AT1G17860, AT3G13800, AT2G39400, AT5G04760, MPK2, WRKY30, AT2G07180, AT1G30860, AT4G25580, AT4G11630, PMI15, AT4G26380, AL3, AT1G01660, GRP2B, LACS4,
AT3G08600, OCT6, AT4G00005, AT1G60380, RPM1, AT2G23200, AT2G08986, AT4G20770, GH9B16, CARB, RLP22, AT1G51790, CAX4, MKK2, AT1G60830, AT2G20835, RGXT2, CFM2, AT5G53486, AT3G27930, AT2G47680, AT1G15890, NPL41, AT1G04171, AT5G14710,
AT1G63740, LCR60, AT1G56140, AT4G34420, AT1G69250, AT5G59990, ATB' GAMMA, AT5G52140, AT3G63070, ABR1, AT5G25450, AT3G53810, CYP76C7, DLAH, AT1G23560, AT2G33847, CRK31, ATMND1, AT5G32450, AT1G55928, AT1G60420, NRPB3, LCR59, MED10A, AT2G32295,
ABCI19, AGL97, FDM1, AT3G17780, AT3G46680, CNX5, AT5G28830, NPY5, AT3G13880, LHT7, AT3G04721, ERO1, RHD3, AT2G18162, CYP81D8, AT3G47543, AT1G02620, PEPR1, AT5G55055, WAKL2, MYB41, AT4G16630, WRKY53, MTPA2, AT1G10050,
CYP59, AT5G13900, YDA, AT4G09630, G18F, AT3G62200, DRB5, RALFL18, AT1G07476, AT2G40920, AAT1, AT3G58310, LSF1, AT4G22850, AT4G21140, ELF5A-3, AT4G32360, AT4G34150, AT5G06380, AT3G53600, GSO1, MIR166e, PAT1, PA200, AT4G20920,
AT5G28320, AT1G10040, AT1G63830, AT1G49032, EDL3, MSRB2, AT4G19370, MGP, AT3G60700, AT1G72290, AT4G22640, AT5G46950, AT5G25170, AT1G13480, AT3G33187, AT2G03955, AT4G01270, AT3G60370, AT5G55600, ACA1, SOBIR1, CP1, AT3G21650, AT5G01710, AT3G48710,
AT4G39580, AT2G38870, RRA3, TPP, AT4G24310, FKF1, AT1G28840, AT3G01820, AT1G76070, AT3G46140, AT3G58720, TT2, AT1G76440, AT1G11040, MES14, AT3G50845, AT5G44470, AT5G38160, RPL23AA, AT2G31800, BFN1, SOS2

Regulon: WRKY20 binding targets
Family: WRKY
Product: WRKY family transcription factor family protein
GEO sample: GSM1925691
